OLLR
Caenorhabditis elegans, WormBase anatomy annotations

Lateral outer labial neurons

Identifier: WBbt:0004444
Parent terms: is a head neuron; is a OLL; part of anterior ganglion (post); part of OL lateral right sensillum

Genes expressed here (42):
- ace-1 (Acetylcholinesterase 1): WBPaper00003620
- alr-1 (Homeobox ARX homolog alr-1): WBPaper00060123 | enriched, WBPaper00061340
- arl-13 (ADP-ribosylation factor-like protein 13B): WBPaper00024444 | enriched, WBPaper00061340
- arl-6 (ADP-ribosylation factor-like protein 6): WBPaper00024444
- asic-2 (Degenerin-like protein asic-2): WBPaper00053550
- bbs-5 (BBSome complex member bbs-5): WBPaper00013451 | enriched, WBPaper00061340
- ceh-32 (Homeobox protein ceh-32): WBPaper00060123 | enriched, WBPaper00061340
- che-13 (Intraflagellar transport protein che-13): WBPaper00005786 | enriched, WBPaper00061340
- che-2 (WD_REPEATS_REGION domain-containing protein): WBPaper00003761
- coel-1 (Tubulin-specific chaperone cofactor E-like protein): WBPaper00044287
- dop-6 (G-protein coupled receptors family 1 profile domain-containing protein): WBPaper00036375; WBPaper00060815
- dylt-2 (Tctex1 domain-containing protein 2): WBPaper00025051 | enriched, WBPaper00061340
- eat-4 (Major facilitator superfamily (MFS) profile domain-containing protein;putative vesicular glutamate transporter eat-4): WBPaper00003349; WBPaper00044482 | enriched, WBPaper00061340
- efn-2 (Ephrin RBD domain-containing protein): WBPaper00044067
- exc-7 (RRM domain-containing protein): WBPaper00058767 | enriched, WBPaper00061340
- flp-3 (TPLGTMRF-amide): WBPaper00003889
- goa-1 (Guanine nucleotide-binding protein G(o) subunit alpha): WBPaper00002141
- grd-8 (Ground-like domain-containing protein): WBPaper00028754
- hecw-1 (E3 ubiquitin-protein ligase hecw-1): WBPaper00040442 | uncertain, WBPaper00044287
- lgc-38 (Gamma-aminobutyric acid receptor subunit beta): WBPaper00050266
- lgc-41 (Ligand-Gated ion Channel): WBPaper00064696
- lim-7 (LIM/homeobox protein lim-7): WBPaper00060123 | enriched, WBPaper00061340
- lin-41 (Protein lin-41): WBPaper00061922
- madd-4 (Protein madd-4): WBPaper00040335 | enriched, WBPaper00061340
- nphp-4 (uncharacterized protein): WBPaper00024994
- oig-1 (Immunoglobulin domain-containing protein oig-1): uncertain
- osm-5 (Intraflagellar transport protein 88 homolog): WBPaper00004603 | enriched, WBPaper00061340
- osm-6 (Intraflagellar transport protein 52 C-terminal domain-containing protein): WBPaper00002980 | enriched, WBPaper00061340
- pdfr-1 (Calcitonin receptor-like protein 1): WBPaper00041718
- sax-7 (Fibronectin type-III domain-containing protein;Neuroglian): uncertain
- ser-2 (G-protein coupled receptors family 1 profile domain-containing protein;Tyramine receptor Ser-2): WBPaper00006180; WBPaper00060815
- sox-2 (HMG box domain-containing protein;Transcription factor sox-2): WBPaper00047042; WBPaper00048517 | enriched, WBPaper00061340
- srh-62 (Serpentine Receptor, class H): WBPaper00053510
- sri-1 (Serpentine Receptor, class H): WBPaper00053510; WBPaper00060815
- sru-12 (Serpentine Receptor, class U): WBPaper00053510
- tub-1 (Tubby protein homolog 1): WBPaper00025051 | uncertain, WBPaper00026699
- unc-103 (Cyclic nucleotide-binding domain-containing protein;Potassium voltage-gated channel unc-103): WBPaper00027020 | enriched, WBPaper00061340
- unc-47 (Vesicular GABA transporter): uncertain, WBPaper00050266
- unc-5 (Netrin receptor unc-5): WBPaper00003924
- unc-7 (Innexin;Innexin unc-7): WBPaper00034741
- unc-9 (Innexin;Innexin unc-9): WBPaper00034741
- vab-3 (Paired box protein 6 homolog): WBPaper00044482 | enriched, WBPaper00061340

Genes expressed here: WBPaper00060815 (5):
- acr-5 (Acetylcholine receptor subunit alpha-type acr-5)
- arrd-4 (Arrestin C-terminal-like domain-containing protein)
- dhc-3 (Dynein Heavy Chain)
- ocr-2 (Ion transport domain-containing protein)
- odr-2 (Homolog of Odr-2 (Two);Protein quiver;Protein sleepless)

Genes expressed here: WBPaper00024994 | enriched, WBPaper00061340 (4):
clc-6 nphp-1 C33A12.4 jbts-14

Genes expressed here: WBPaper00036375 (9):
egl-3, let-756, atg-18, casy-1, paqr-1, uig-1, ric-4, idpp-1, myrf-1

Genes expressed here: WBPaper00060123 (15):
ceh-18, ceh-39, ceh-21, ceh-82, ceh-100, ceh-44, ceh-74, ceh-88, ceh-89, ceh-38, ceh-41, nsy-7, ceh-30, ceh-48, ceh-58

Genes expressed here: enriched, WBPaper00061340 (279):
unc-41, C10A4.3, ceph-41, F58H1.5, syd-1, F58H7.1, Y50C1A.2, osta-1, ZK813.5, Y34B4A.4, nlp-53, F45E1.1, tmem-107, mks-1, snt-5, F32B5.1, tmem-17, dhhc-11, gar-1, bbs-4, nssp-32, tbx-2, F41C3.7, nssp-24, ubql-1,
F01E11.3, che-11, nssp-71, pghm-1, F16C3.1, W10G6.6, C43H6.6, acr-24, unc-1, pnc-1, nssp-60, mks-6, F53B1.3, flp-27, Y15E3A.3, F59F3.6, tiam-1, glb-16, F14B6.2, C04A11.1, ifta-2, C01G5.25, nhr-194, nssp-35, C56E10.3,
dyf-13, D1022.9, gbb-2, iglr-3, F13E6.2, zmp-5, bbs-1, agr-1, cysl-1, flp-25, marc-3, lron-13, tent-5, arl-3, C50F4.9, C31H5.5, aqp-12, F07A11.1, nssp-20, acr-8, W05B10.6, lev-1, rab-28, F49E12.8, F46G11.4,
nlp-66, dop-4, R07A4.2, hrg-11.4, R05G6.5, mksr-2, grd-12, ncx-5, rig-3, inx-1, F53G12.4, F16C3.3, R07E5.17, ttr-3, F59G1.4, dyf-6, ets-5, npr-12, K09H11.6, pgal-1, Y51H7BR.8, F13D12.8, K01B6.4, W05H12.1, rgs-6,
dmsr-3, zig-8, nhr-230, dsl-4, srt-69, rimb-1, pitp-1, cdh-9, gst-40, Y105E8A.32, T10B5.4, mks-5, mksr-1, cls-1, pkc-2, Y97E10AL.1, E04F6.10, ZC581.10, nphp-2, T23F2.3, dgk-5, C05E11.3, sto-5, nssp-88, F16C3.2,
Y116A8C.29, Y50E8A.5, fipr-5, ZK1067.4, dyf-18, T05B9.2, F56F10.2, cutl-15, unc-58, Y102A11A.9, srh-28, ZC404.16, gnrr-6, F41G4.7, nlp-40, bbs-8, T15B7.15, xbx-1, F47D12.7, T19C4.5, T19C3.3, klp-13, dyla-1, cbp-3, rbf-1,
pgp-9, ZC13.2, unc-2, glna-3, bbs-2, tba-9, osm-12, cfap-20, K10C8.4, lag-2, pho-4, mfsd-6, C37A5.11, unc-80, twk-9, trp-4, ift-81, tmem-231, F48E3.2, nssp-53, C35E7.11, R02E12.4, C14A11.5, zchc-1A, F41E7.9,
bbs-9, K08F8.7, gasr-8, marc-5, ZK813.4, hil-7, F39H12.3, osm-1, ric-19, cam-1, ccep-290, lron-5, her-1, glb-6, frm-8, cutl-23, Y113G7A.16, dnj-25, eva-1, rab-3, M110.8, Y53G8AM.4, R01H2.8, mec-9, npr-27,
ent-7, Y17D7B.10, ugt-50, scpl-1, cnc-6, ift-20, srb-5, Y32H12A.6, C40H5.2, F48E3.9, egl-6, arrd-16, seb-3, C27A2.8, ifta-1, T14B4.8, D2085.7, K04C2.7, tbc-7, paf-2, T05C12.11, C45G9.14, kcnl-4, F36H9.7, dyf-1,
mks-3, C18D4.6, F32B4.5, C44B11.1, Y45G5AM.6, F31D4.8, tyra-3, tag-68, ZC443.2, F32H2.7, dyf-3, C08G9.1, clec-153, hum-2, T27E4.7, K11H12.7, F58A6.2, F22B5.4, T02G5.3, C08D8.7, K03H6.5, R11G1.1, Y38E10A.28, tctn-1, twnk-1,
fbxa-54, C44B11.6, daf-10, che-3, B0207.2, molo-1, wdr-60, ZC581.3, bbln-1, cla-1, spi-2, lgc-20, ift-139, xbx-4, R11G10.3, D2007.2, mks-2, calf-1, gpr-158, tmem-218, lgc-47, tba-6, lron-3, nhr-183, che-12,
nssp-7, T05H4.3, egl-21, tpan-1
